microRNA set: ventricular cardiac myofibril assembly (GO:0055005)
Species: Mus musculus
Database: miEAA, GO Annotations indirect mature

microRNAs (20):
mmu-miR-124-3p mmu-miR-125b-1-3p mmu-miR-155-5p mmu-miR-181a-5p mmu-miR-1a-3p mmu-miR-297b-3p mmu-miR-300-3p mmu-miR-329-3p mmu-miR-340-5p mmu-miR-342-3p mmu-miR-362-3p mmu-miR-425-5p mmu-miR-466a-3p mmu-miR-466d-3p mmu-miR-466e-3p mmu-miR-466f-3p mmu-miR-466i-3p mmu-miR-466m-3p mmu-miR-466o-3p mmu-miR-467g
